Organism: Homo sapiens
Source: Enrichr library Virus-Host PPI P-HIPSTer 2020
Set type: human proteins that interact, or are predicted to interact, with a virus or viral protein
Resource: http://phipster.org/

Genes (34):
- APP (amyloid beta precursor protein)
- ARHGEF4 (Rho guanine nucleotide exchange factor 4)
- ATM (ATM serine/threonine kinase)
- BRCA1 (BRCA1 DNA repair associated)
- CD8A (CD8 subunit alpha)
- CDK2 (cyclin dependent kinase 2)
- CSNK2A1 (casein kinase 2 alpha 1)
- EGFR (epidermal growth factor receptor)
- ELAVL1 (ELAV like RNA binding protein 1)
- FN1 (fibronectin 1)
- GRB2 (growth factor receptor bound protein 2)
- GSK3B (glycogen synthase kinase 3 beta)
- ITGA4 (integrin subunit alpha 4)
- MSN (moesin)
- NPM1 (nucleophosmin 1)
- RB1 (RB transcriptional corepressor 1)
- RBL1 (RB transcriptional corepressor like 1)
- RBL2 (RB transcriptional corepressor like 2)
- SFN (stratifin)
- SRC (SRC proto-oncogene, non-receptor tyrosine kinase)
- STAT1 (signal transducer and activator of transcription 1)
- STAT3 (signal transducer and activator of transcription 3)
- SUMO2 (small ubiquitin like modifier 2)
- TARS1 (threonyl-tRNA synthetase 1)
- TP53 (tumor protein p53)
- TRIM28 (tripartite motif containing 28)
- UBASH3B (ubiquitin associated and SH3 domain containing B)
- VCAM1 (vascular cell adhesion molecule 1)
- YWHAB (tyrosine 3-monooxygenase/tryptophan 5-monooxygenase activation protein beta)
- YWHAE (tyrosine 3-monooxygenase/tryptophan 5-monooxygenase activation protein epsilon)
- YWHAG (tyrosine 3-monooxygenase/tryptophan 5-monooxygenase activation protein gamma)
- YWHAH (tyrosine 3-monooxygenase/tryptophan 5-monooxygenase activation protein eta)
- YWHAQ (tyrosine 3-monooxygenase/tryptophan 5-monooxygenase activation protein theta)
- YWHAZ (tyrosine 3-monooxygenase/tryptophan 5-monooxygenase activation protein zeta)

Gene list: Norovirus GIV p48
